mitochondrial tRNA 3'-end processing
Candidozyma auris, Gene Ontology annotations

The process in which the 3' end of a pre-tRNA molecule is converted to that of a mature tRNA in the mitochondrion.

Identifier: GO:1990180
Synonyms: tRNA 3' processing in mitochondria; tRNA 3' processing in mitochondrion; tRNA 3'-end processing in mitochondria
Parent terms: is a mitochondrial RNA 3'-end processing; is a tRNA 3'-end processing; is a mitochondrial tRNA processing
Aspect: biological process
Evidence codes: IEA electronic annotation

Genes annotated directly (1):
- B9J08_002044: acts upstream of or within, IEA
